DG(14:0/0:0/20:3n9)
Homo sapiens, Harmonizome dataset HMDB Metabolites of Enzymes

Link: http://www.hmdb.ca/metabolites/HMDB55964
Set type: metabolite
Association: protein-metabolite associations by manual literature curation
Measurement: association by literature curation

Genes (108):
PLCB2, PRKCH, PRKCB, LIPF, PLCD3, CIT, PNLIP, PLCG1, PLCZ1, RASSF1, DEF8, SGMS2, CDIPT, PLCD1, CDS2, ARHGEF28, LPL, ARAF, DGKH, AKAP13, PLCE1, PLPP1, RAPGEF2, PRKCI, ROCK1,
DGKI, PRKD1, GAL3ST1, BRAF, UNC13B, LIPE, PLCG2, ARHGEF2, PRKCE, PNPLA2, PLCH2, DGAT2, PNLIPRP1, RASGRP2, CEL, VAV2, ARHGAP45, PNLIPRP2, RASGRP4, MOGAT1, PRKCD, CDC42BPB, CDS1, SGMS1, DGKE,
CDC42BPG, PNPLA3, PLPP2, PLCB1, AGK, DAGLB, STAC3, PLCB3, MYO9B, KSR2, DAGLA, PNPLA4, PLEKHM3, VAV3, PNLIPRP3, PLEKHM1, LIPC, DGKD, TRPC3, PCYT1A, CHPT1, RAF1, PRKCG, PRKD2, ARHGAP29,
RASGRP1, DGKQ, PRKCQ, PITPNM1, PRKD3, AWAT1, PGS1, DGAT1, MOGAT3, DGKB, PLCH1, UNC13C, GMIP, AWAT2, DGAT2L6, PLCD4, TRPC6, PLCB4, KSR1, DGKK, MOGAT2, TRPC7, PLPP3, TNS2, ROCK2,
LIPG, PRKCZ, CDC42BPA, DGKG, DGKA, UNC13A, PRKCA, SLC27A1
